# mitochondrial [4Fe-4S] assembly complex

Organism: Canis lupus familiaris
Source: Gene Ontology annotations
Aspect: cellular component
Evidence codes: IEA electronic annotation

A protein complex capable of condensing two 2Fe-2S clusters into one 4Fe-4S center in mitochondria. In S. cerevisiae, it consists of Isa1 and Isa2. In humans it consists of ISCA1 and ISCA2. Additional proteins may be present.

Genes annotated directly (1):
- ISCA2 (iron-sulfur cluster assembly 2): part of, IEA

Identifier: GO:0120510
Synonyms: ISA complex
Parent terms: is a mitochondrial protein-containing complex; is a iron-sulfur cluster assembly complex
